Compounds and their targets, Probes & Drugs
Organism: Homo sapiens

WAY-645731: HTT (biochemical pActivity 5.25); LMNA (biochemical pActivity 4.85); RORC (biochemical pActivity 4.7)
Polyglutamine binding peptide 1: HTT (biochemical pActivity 5.27)
WAY-383490: HTT (biochemical pActivity 5.3); RORC (biochemical pActivity 6.85)
PD233262: HTT (biochemical pActivity 5.4)
OSM-S-40: HTT (biochemical pActivity 5.4); HPGD (biochemical pActivity 4.6); TGR (biochemical pActivity 4.55)
WAY-624762: HTT (biochemical pActivity 5.4); LMNA (biochemical pActivity 4.8)
PD226596: HTT (biochemical pActivity 5.4); SMN1 (biochemical pActivity 7.45)
PD232531: HTT (biochemical pActivity 5.45); ALDH1A1 (biochemical pActivity 6.05)
PD226330: HTT (biochemical pActivity 5.45); RECQL (biochemical pActivity 5.45); KDM4E (biochemical pActivity 4.9)
WR-256283: HTT (biochemical pActivity 5.5)
PD099471: HTT (biochemical pActivity 5.5)
WAY-307162: HTT (biochemical pActivity 5.5)
ARTEMISIN: HTT (biochemical pActivity 5.5)
PD229601: HTT (biochemical pActivity 5.5)
PD232362: HTT (biochemical pActivity 5.5); RORC (biochemical pActivity 6.2)
PD233724: HTT (biochemical pActivity 5.55)
WAY-310735: HTT (biochemical pActivity 5.55); HPGD (biochemical pActivity 4.7)
PD242098: HTT (biochemical pActivity 5.55); LMNA (biochemical pActivity 4.95)
WAY-341519: HTT (biochemical pActivity 5.55); RORC (biochemical pActivity 4.95)
WAY-329453: HTT (biochemical pActivity 5.55); TSHR (biochemical pActivity 5.5); LEF (biochemical pActivity 5.9)
PD230771: HTT (biochemical pActivity 5.6); RORC (biochemical pActivity 5.25); GLI1 (biochemical pActivity 5.08)
narasin: HTT (biochemical pActivity 5.75); RORC (biochemical pActivity 6.2)
WAY-320606: HTT (biochemical pActivity 5.75); RXFP1 (biochemical pActivity 4.7)
PD230999: HTT (biochemical pActivity 5.85); AMPC (biochemical pActivity 4.85); NPSR1 (biochemical pActivity 5.0)
WAY-344311: HTT (biochemical pActivity 5.85); RORC (biochemical pActivity 5.22); FTL (biochemical pActivity 4.3)
WAY-273263: HTT (biochemical pActivity 5.85); TSHR (biochemical pActivity 4.6); AMPC (biochemical pActivity 4.95)
WAY-234992: HTT (biochemical pActivity 5.95); AMPC (biochemical pActivity 5.3)
WAY-385719: HTT (biochemical pActivity 5.95); AMPC (biochemical pActivity 5.35)
methyl 3-(furan-2-amido)benzoate: HTT (biochemical pActivity 6.0); SMN1 (biochemical pActivity 5.2); IMPA1 (biochemical pActivity 6.3)
PD231667: HTT (biochemical pActivity 6.05); L3MBTL1 (biochemical pActivity 5.75)
PD229529: HTT (biochemical pActivity 6.05); TSHR (biochemical pActivity 5.2)
WAY-333775: HTT (biochemical pActivity 6.1); AMPC (biochemical pActivity 4.95)
WAY-296545: HTT (biochemical pActivity 6.1); RORC (biochemical pActivity 4.85)
CL-900595: HTT (biochemical pActivity 6.15)
PD226201: HTT (biochemical pActivity 6.15)
WAY-113583: HTT (biochemical pActivity 6.15); KDM4E (biochemical pActivity 7.5); ALDH1A1 (biochemical pActivity 4.4)
WAY-330595: HTT (biochemical pActivity 6.25)
PD180016: HTT (biochemical pActivity 6.25)
MEISi-1: HTT (biochemical pActivity 6.25)
PD227509: HTT (biochemical pActivity 6.25)
